# occipital cortex

Organism: Mus musculus
Source: Alliance of Genome Resources curated wild-type expression
Aspect: anatomical structure

Genes expressed here (28):
- Adam11 (a disintegrin and metallopeptidase domain 11): (TS28, RNA in situ) PMID:12088751
- Atp1b2 (ATPase, Na+/K+ transporting, beta 2 polypeptide): (TS28, western) PMID:28373281
- Efna5 (ephrin A5): (TS26, immunohistochemistry) PMID:20738842
- Emx2 (empty spiracles homeobox 2): (TS26, immunohistochemistry) PMID:9831645
- Epha4 (Eph receptor A4): (TS27, immunohistochemistry) PMID:14516691; (TS28, immunohistochemistry) PMID:14516691
- Fmr1 (fragile X messenger ribonucleoprotein 1): (TS28, northern) PMID:19362146
- Fosl2 (fos-like antigen 2): (TS28, RNA in situ) PMID:7700631
- Foxp1 (forkhead box P1): (TS28, northern) PMID:14980377
- Fstl1 (follistatin-like 1): (TS28, RNA in situ) PMID:19595790
- Gad1 (glutamate decarboxylase 1): (TS28, immunohistochemistry) PMID:10821753
- Kat5 (K(lysine) acetyltransferase 5): (TS28, northern) PMID:19362146
- Kcnq2 (potassium voltage-gated channel, subfamily Q, member 2): (TS28, RNA in situ) PMID:9666519
- Lmf1 (lipase maturation factor 1): (TS26, RT-PCR) PMID:25302068
- Manf (mesencephalic astrocyte-derived neurotrophic factor): (TS28, RT-PCR) PMID:18718866
- Mecp2 (methyl CpG binding protein 2): (TS28, RT-PCR) PMID:15780747
- Med1 (mediator complex subunit 1): (TS28, RNA in situ) PMID:12270043
- Myg1 (melanocyte proliferating gene 1): (TS28, RT-PCR) PMID:19014353
- Ntn4 (netrin 4): (TS28, RNA in situ) PMID:21216843
- Otx1 (orthodenticle homeobox 1): (TS26, RNA in situ) PMID:11493521
- Pcdh11x (protocadherin 11 X-linked): (TS27, RNA in situ) PMID:15905963
- Pcdh7 (protocadherin 7): (TS27, RNA in situ) PMID:15905963
- Pcdh9 (protocadherin 9): (TS27, RNA in situ) PMID:15905963
- Pou2f2 (POU domain, class 2, transcription factor 2): (TS28, RNA in situ) PMID:1550677
- Psap (prosaposin): (TS28, RT-PCR) PMID:15469878
- Sebox (SEBOX homeobox): (TS28, RNA in situ) PMID:10922053
- Svet1 (subventricular expressed transcript 1): (TS26, RNA in situ) PMID:11493521
- Trim9 (tripartite motif-containing 9): (TS28, western) PMID:20085810
- Unc5d (unc-5 netrin receptor D): (TS27, RNA in situ) PMID:21216843; (TS28, RNA in situ) PMID:21216843

Further genes annotated to more specific terms (37):
- Arc (activity regulated cytoskeletal-associated protein)
- Tafa1 (TAFA chemokine like family member 1)
- Gadd45g (growth arrest and DNA-damage-inducible 45 gamma)
- Nr2f2 (nuclear receptor subfamily 2, group F, member 2)
- Etv5 (ets variant 5)
- Wfs1 (wolframin ER transmembrane glycoprotein)
- Drd2 (dopamine receptor D2)
- Grn (granulin)
- Sst (somatostatin)
- Rorb (RAR-related orphan receptor beta)
- Olfm2 (olfactomedin 2)
- Npas2 (neuronal PAS domain protein 2)
- Pcdhb15 (protocadherin beta 15)
- Gadd45b (growth arrest and DNA-damage-inducible 45 beta)
- Igsf21 (immunoglobulin superfamily, member 21)
- Pcdhb22 (protocadherin beta 22)
- Calb2 (calbindin 2)
- Pcdhb
- Lrrk2 (leucine-rich repeat kinase 2)
- Cdh8 (cadherin 8)
- Pcdhb16 (protocadherin beta 16)
- Tenm2 (teneurin transmembrane protein 2)
- Pvalb (parvalbumin)
- Casp3 (caspase 3)
- Pcdhb19 (protocadherin beta 19)
- Pcdhb3 (protocadherin beta 3)
- Gadd45a (growth arrest and DNA-damage-inducible 45 alpha)
- Tenm3 (teneurin transmembrane protein 3)
- Lsamp (limbic system-associated membrane protein)
- Slc29a4 (solute carrier family 29 (nucleoside transporters), member 4)
- Epha5 (Eph receptor A5)
- Map2 (microtubule-associated protein 2)
- Usp8 (ubiquitin specific peptidase 8)
- Elmo2 (engulfment and cell motility 2)
- Tenm4 (teneurin transmembrane protein 4)
- Slc1a2 (solute carrier family 1 (glial high affinity glutamate transporter), member 2)
- Elmo1 (engulfment and cell motility 1)

Identifier: EMAPA:35604
Parent terms: is a neocortex region
Child terms with annotated genes: visual cortex (41)
